Regulator (lncRNA or gene): KRAS (KRas proto-oncogene, GTPase)
Species: Homo sapiens
Database: LncTarD

Positively regulated targets (2):
- CCAT2 (colon cancer associated transcript 2): Pancreatic ductal adenocarcinoma, transcriptional regulation, MEK/ERK signaling pathway(+);oncogenic role(+); PMID 29298720
- UCA1 (urothelial cancer associated 1): Pancreatic ductal adenocarcinoma, cell proliferation(+);cell growth(+); PMID 30949406
